Gene list: TG(24:1(15Z)/20:2n6/18:3(6Z,9Z,12Z))
Species: Homo sapiens
Database: Harmonizome dataset HMDB Metabolites of Enzymes
Link: http://www.hmdb.ca/metabolites/HMDB52191
Set type: metabolite
Association: protein-metabolite associations by manual literature curation
Measurement: association by literature curation

Genes (34):
CEL, CPT1A, MGLL, MOGAT3, APOA1, APOB, MTTP, CPT2, PNLIPRP2, MOGAT1, CES1, PNPLA3, PNPLA4, LIPC, LIPA, SLC27A1, P4HB, CD36, CETP, APOC3, PNLIP, LPL, CPT1B, LIPG, APOA5,
PLB1, APOE, APOA4, LIPE, PNLIPRP1, DGAT1, LIPF, DGAT2, MOGAT2
